GO term: negative regulation of programmed necrotic cell death
Species: Sus scrofa
Database: Gene Ontology annotations
Description: Any process that decreases the frequency, rate or extent of programmed necrotic cell death.
Identifier: GO:0062099
Parent terms: is a negative regulation of programmed cell death; is a regulation of programmed necrotic cell death
Regulates: negatively regulates programmed necrotic cell death
Child terms with annotated genes: negative regulation of necroptotic process (9)
Aspect: biological process
Evidence codes: IEA electronic annotation

Genes annotated directly (1):
- NUPR1 (nuclear protein 1, transcriptional regulator): involved in, IEA

Further genes annotated to more specific terms (9):
MUTYH, PELI1, LOC100622590, BOK, CASP8, SLC25A4, RIPK1, BIRC2, ADPRS
